Organism: Caenorhabditis elegans
Source: Alliance of Genome Resources disease annotations
Evidence codes: IEA electronic annotation

Associated genes (16):
- ctl-1 (Catalase-2): marker via orthology, IEA based on Cat (Rno)
- ctl-2 (Peroxisomal catalase 1): marker via orthology, IEA based on Cat (Rno)
- ctl-3 (Catalase): marker via orthology, IEA based on Cat (Rno)
- mif-1 (L-dopachrome isomerase): marker via orthology, IEA based on Mif (Rno)
- mlt-7 (Peroxidase mlt-7 light chain): marker via orthology, IEA based on Mpo (Rno)
- skpo-1 (Peroxidase skpo-1): marker via orthology, IEA based on Mpo (Rno)
- skpo-2 (peroxidase): marker via orthology, IEA based on Mpo (Rno)
- sod-1 (Superoxide dismutase): marker via orthology, IEA based on Sod1 (Rno)
- sod-2 (Superoxide dismutase): marker via orthology, IEA based on Sod2 (Rno)
- sod-3 (Superoxide dismutase): marker via orthology, IEA based on Sod2 (Rno)
- sod-5 (Superoxide dismutase): marker via orthology, IEA based on Sod1 (Rno)
- tkr-2 (G-protein coupled receptors family 1 profile domain-containing protein): implicated via orthology, IEA based on Tacr1 (Rno)
- tph-1 (Biopterin-dependent aromatic amino acid hydroxylase family profile domain-containing protein): marker via orthology, IEA based on Tph2 (Rno)
- ver-1 (Protein ver-1): implicated via orthology, IEA based on Kdr (Rno)
- ver-3 (Tyrosine-protein kinase receptor ver-3): implicated via orthology, IEA based on Kdr (Rno)
- ver-4 (Tyrosine-protein kinase receptor ver-4): implicated via orthology, IEA based on Kdr (Rno)

Further genes annotated to more specific terms (9):
C36B7.2, cdk-4, cyd-1, gsr-1, hif-1, let-23, let-363, pmk-1, pmk-2

Disease: cystitis
A bladder disease that is characterized by inflammation of the bladder.
Identifier: DOID:1679
Synonyms: Cystitides
Parent terms: is a bladder disease
Child terms with annotated genes: hemorrhagic cystitis (1); interstitial cystitis (8)
